Organism: Homo sapiens
Source: KEA3, KinomeScan library
Content: kinases bound by a drug in KINOMEscan assays

Kinases bound (10):
- CLK1 (CDC like kinase 1)
- CLK4 (CDC like kinase 4)
- CSF1R (colony stimulating factor 1 receptor)
- MTOR (mechanistic target of rapamycin kinase)
- PIK3C3 (phosphatidylinositol 3-kinase catalytic subunit type 3)
- PIK3CA (phosphatidylinositol-4,5-bisphosphate 3-kinase catalytic subunit alpha)
- PIK3CB (phosphatidylinositol-4,5-bisphosphate 3-kinase catalytic subunit beta)
- PIK3CD (phosphatidylinositol-4,5-bisphosphate 3-kinase catalytic subunit delta)
- PIK3CG (phosphatidylinositol-4,5-bisphosphate 3-kinase catalytic subunit gamma)
- RPS6KA6 (ribosomal protein S6 kinase A6)

Set: Buparlisib
